Organism: Schizosaccharomyces pombe
Source: Gene Ontology annotations
Aspect: molecular function
Evidence codes: IEA electronic annotation

Genes annotated directly (1):
- bor1: enables, IEA

Further genes annotated to more specific terms (1):
SPOM_SPBC12D12.05C

GO term: solute:inorganic anion antiporter activity
Enables the transfer of a solute or solutes from one side of a membrane to the other according to the reaction: inorganic anion(out) + solute(in) = inorganic anion (in) + solute(out).
Identifier: GO:0005452
Synonyms: inorganic anion exchanger activity
Parent terms: is a antiporter activity
Child terms with annotated genes: organophosphate:phosphate antiporter activity (1)
